# myofibrillar myopathy 7

Organism: Homo sapiens
Source: Rat Genome Database disease ontology annotations
Evidence codes: IAGP association of genotype and phenotype

A myofibrillar myopathy that has material basis in homozygous mutation in the KY gene on chromosome 3q22.

Genes annotated directly (1):
- KY (kyphoscoliosis peptidase): IAGP from OMIM

Identifier: DOID:0080098
Synonyms: KY-RELATED CONDITION; MFM7
Parent terms: is a autosomal recessive disease; is a myofibrillar myopathy; is a Muscle Hypertonia
